# altered level of translation gene mRNA during vegetative growth

Organism: Schizosaccharomyces pombe
Source: PomBase single-locus phenotype annotations

A cell phenotype observed in the vegetative growth phase of the life cycle in which the amount of one or more translation RNAs measured in a cell differs from normal (i.e. is higher or lower than observed in wild-type cells). Translation RNAs are transcribed from genes whose products are involved in translation.

Genes whose perturbation gives this phenotype (1):
- erh1 (protein erh1): erh1delta (deletion, transcript expression level) PMID:26942678

Further genes annotated to more specific terms (2):
- teb1 (Myb family telomere binding protein)
- zrt1 (high-affinity Zn(2+) transporter Zrt1)

Identifier: FYPO:0005858
Synonyms: abnormal level of translation gene mRNA during vegetative growth; altered level of translation gene RNA during vegetative growth; altered level of translation gene transcripts during vegetative growth
Parent terms: is a altered RNA level during vegetative growth
Child terms with annotated genes: decreased level of translation gene mRNA during vegetative growth (2)
